GO0007597 blood coagulation intrinsic pathway
Homo sapiens, miEAA, miRWalk GO mature

microRNAs (19):
hsa-let-7a-5p hsa-let-7b-5p hsa-miR-1-3p hsa-miR-122-5p hsa-miR-128-3p hsa-miR-16-5p hsa-miR-26b-5p hsa-miR-301a-3p hsa-miR-30a-3p hsa-miR-30b-5p hsa-miR-30c-5p hsa-miR-32-5p hsa-miR-335-5p hsa-miR-375-3p hsa-miR-378a-5p hsa-miR-484 hsa-miR-9-5p hsa-miR-93-3p hsa-miR-98-5p
